Gene list: establishment of epithelial cell planar polarity (GO:0090163)
Species: Drosophila melanogaster
Database: FlyEnrichr library GO Biological Process GeneRIF Predicted zscore
Set type: genes predicted for the term from their co-expression with genes already linked to it

Genes (115):
- br (broad)
- sdk (sidekick)
- nkd (naked cuticle)
- ab (abrupt)
- heph (hephaestus)
- dpp (decapentaplegic)
- sinu (sinuous)
- bowl (brother of odd with entrails limited)
- Toll-7 (Toll-7)
- ft (fat)
- fw (furrowed)
- fj (four-jointed)
- mth (methuselah)
- ptc (patched)
- robo2 (roundabout 2)
- ci (cubitus interruptus)
- mav (maverick)
- TBPH (TAR DNA-binding protein-43 homolog)
- vari (varicose)
- sano (serrano)
- rst (roughest)
- Tollo (tollo)
- stan (starry night)
- tnc (tenectin)
- noc (no ocelli)
- hh (hedgehog)
- Wnt5 (Wnt oncogene analog 5)
- knk (knickkopf)
- wnd (wallenda)
- B-H1 (BarH1)
- fz2 (frizzled 2)
- Act5C (Actin 5C)
- hbs (hibris)
- pzg (putzig)
- dally (division abnormally delayed)
- emc (extra macrochaetae)
- esn (espinas)
- Nrg (Neuroglian)
- shf (shifted)
- nub (nubbin)
- sn (singed)
- numb (numb)
- Cep135 (Centrosomal protein 135kDa)
- DCP2 (Decapping protein 2)
- Nrx-IV (Neurexin IV)
- ogre (optic ganglion reduced)
- rols (rolling pebbles)
- exd (extradenticle)
- gukh (GUK-holder)
- ara (araucan)
- vg (vestigial)
- B-H2 (BarH2)
- Psi (P-element somatic inhibitor)
- tkv (thickveins)
- sas (stranded at second)
- sd (scalloped)
- 18w (18 wheeler)
- EcR (Ecdysone receptor)
- tara (taranis)
- CtBP (C-terminal Binding Protein)
- Cirl (Calcium-independent receptor for alpha-latrotoxin)
- Inx2 (Innexin 2)
- Dlish (Dachs ligand with SH3s)
- Cad99C (Cadherin 99C)
- fra (frazzled)
- salm (spalt major)
- ed (echinoid)
- N (Notch)
- AGO1 (Argonaute-1)
- hid (head involution defective)
- Gli (Gliotactin)
- kug (kugelei)
- klar (klarsicht)
- shg (shotgun)
- Sema2b (Semaphorin 2b)
- grn (grain)
- kkv (krotzkopf verkehrt)
- Ser (Serrate)
- rn (rotund)
- Cad96Ca (Cadherin 96Ca)
- dlp (dally-like)
- drl (derailed)
- Dad (Daughters against dpp)
- fz (frizzled)
- Inx3 (Innexin 3)
- uif (uninflatable)
- PlexB (Plexin B)
- grh (grainy head)
- ec (echinus)
- Ptp10D (Protein tyrosine phosphatase 10D)
- so (sine oculis)
- en (engrailed)
- rump (rumpelstiltskin)
- eyg (eyegone)
- Egfr (Epidermal growth factor receptor)
- jing (jing)
- CBP (sarcoplasmic calcium-binding protein)
- ihog (interference hedgehog)
- Hsp27 (Heat shock protein 27)
- crb (crumbs)
- Fas3 (Fasciclin 3)
- brk (brinker)
- ds (dachsous)
- wg (wingless)
- mirr (mirror)
- Dll (Distal-less)
- salr (spalt-related)
- pk (prickle)
- trn (tartan)
- Ance (Angiotensin converting enzyme)
- Delta (delta)
- fng (fringe)
- Rm62 (Rm62)
- pon (partner of numb)
- Eph (Eph receptor tyrosine kinase)
